Organism: Candida tropicalis MYA-3404
Source: Gene Ontology annotations
Aspect: biological process
Evidence codes: IEA electronic annotation

Genes annotated directly (2):
- CTRG_02026 (methylenetetrahydrofolate reductase (NAD(P)H)): acts upstream of or within, IEA
- MET13 (methylenetetrahydrofolate reductase (NAD(P)H)): acts upstream of or within, IEA

Further genes annotated to more specific terms (8):
CTRG_01109, CTRG_01277, CTRG_04903, CTRG_05546, HOM6, MET1, MET15, MET2

GO term: L-methionine metabolic process
The chemical reactions and pathways involving L-methionine (2-amino-4-(methylthio)butanoic acid), a sulfur-containing, essential amino acid found in peptide linkage in proteins.
Identifier: GO:0006555
Synonyms: methionine metabolism
Parent terms: is a sulfur amino acid metabolic process; is a proteinogenic amino acid metabolic process
Child terms with annotated genes: L-methionine cycle (1); L-methionine biosynthetic process (7)
